# ZBTB7C (zinc finger and BTB domain containing 7C)

Organism: Homo sapiens
Source: ChEA3 tissue library, breast
Content: genes co-expressed with the factor in samples of this tissue

Co-expressed genes (300):
KIAA1217 NFIA AHDC1 NFIC KAZN BHLHE40 ANO1 WDTC1 SETBP1 ZFP36L1 MAP3K6 PALMD LTBP2 SYNGR1 CX3CL1 BHLHE41 RERE PDLIM3 LY6D SOX9 FRY IGSF8 FZD1 CIC ZBTB7B
ARHGEF37 RNF39 EFS GLI3 AUTS2 CGNL1 PPFIBP2 BOC AZGP1 ACTA2 CASZ1 COXFA4L2 DENND2B ARID5A SLC7A8 IRF2BP2 SSPN LTBP3 SHROOM3 LYNX1 ELAPOR1 ITPKB MYH11 NOTCH3 TMEM8B
RNASE4 SYNM SLC27A1 SUN2 KIAA1671 PTPRF AC005077.14 PLEKHG3 ZDHHC1 ZNF608 DGCR2 C4B STAC2 SBSN NISCH SSBP3 NDRG2 TRABD2B LRIG1 LMOD1 TCEA3 ADAMTS15 VWA1 ARVCF PLEKHA4
C4A FXYD6 RNF152 PIP5K1C IRX5 IGSF21 GNA11 PPP1R12B DAB2IP CBX7 ITPR1 CADM4 PER2 OSBPL1A FZD7 TLE2 COL16A1 CHDH NTRK2 PRAG1 IRX3 ARHGEF40 BBS1 GPR15LG NCK2
PCDHGB7 MTUS1 BCAM PCDH1 C1orf115 TSPAN9 NTN4 KIAA0319L PCDHGC3 SEMA4B DCHS1 MFSD6 SERINC2 ARHGAP32 EEF2K PLXNB1 TRIOBP SORBS2 NFIB TRAK1 APCDD1 KIF13B CNN1 CNOT12 ISM1
ARHGEF10L TFAP2B EPHB3 HDAC5 TBX3 MARK4 EFHD1 TAGLN HLF RAB11B CSRP1 LPP ALG12 TSHZ2 CACNA1C AK5 DNAJB2 FZD8 KIAA0040 KIT VANGL2 RAI2 ECE1 TP53I11 WASF2
TRIM29 SMARCA2 STAT6 SCAP TMEM98 LRP10 CYYR1 TLE5 EGR1 KCTD1 MLLT6 RGMA SIX5 PNMA8B AQP1 CTIF RBPMS IFFO2 LTBP4 FHIP2B GALNT16 ADAMTS5 KRABD3 TMCO4 TGFBR3
KLHL21 BRD10 ARSD H6PD C1RL MAPKBP1 TPPP PICK1 VAMP2 MEGF8 KRT16 NCCRP1 TCF7L2 SELENOP EGR2 APP IRX1 LAMB2 PLA2R1 CAMSAP3 CLDN8 SELENON ARHGEF17 CELSR1 COL8A2
RASSF10 NFIX PHC1 CXCL17 PLXNB2 ZBTB4 SCN4B FZR1 ADGRG1 ARSA CYB5R3 TOX3 NGFR PKD1 SACK1F CEACAM1 TSPOAP1 DTNB AL049829.1 PBX1 CMYA5 C16orf89 TCF4 AL513122.2 CCL28
NCOA1 HSPG2 CLDN19 SRCIN1 SCAMP4 MYLK FAM13A SLC1A4 RUNX1 LIMS2 C17orf107 HECTD3 RP11-949J7.8 TTC22 B3GNT9 VTCN1 RREB1 PIGR EYA2 HEPH TMEM25 ARID1A PROM2 TNS2 ITGB5
POLRMT TMPRSS3 SHC2 CRACR2B NDST1 KDR LMX1B ZSCAN18 STIM1 MICALL1 ARHGAP1 TFAP2A RNF144B PDZRN3 KCND2 KIAA0930 CISH CPXM2 RASIP1 ATF7 ADGRA2 TNXB PRELP BTG2 ZNF853
CAB39L ZNF865 SLIT3 NOSTRIN RORC MAN2B2 RAB43 PLD3 UNC5B PDLIM4 TSC2 MEF2D CTSO JMJD7-PLA2G4B ATP13A2 RALGDS PNPLA2 NUMA1 HPS1 CLSTN2 MEGF6 IRF2BPL PLCH2 ARID1B SNX33
